Gene list: pten
Species: Homo sapiens
Database: Harmonizome dataset GeneRIF Biological Term Annotations
Description: phosphatase and tensin homolog. This gene was identified as a tumor suppressor that is mutated in a large number of cancers at high frequency. The protein encoded by this gene is a phosphatidylinositol-3,4,5-trisphosphate 3-phosphatase. It contains a tensin like domain as well as a catalytic domain similar to that of the dual specificity protein tyrosine phosphatases. Unlike most of the protein tyrosine phosphatases, this protein preferentially dephosphorylates phosphoinositide substrates. It negatively regulates intracellular levels of phosphatidylinositol-3,4,5-trisphosphate in cells and functions as a tumor suppressor by negatively regulating AKT/PKB signaling pathway. The use of a non-canonical (CUG) upstream initiation site produces a longer isoform that initiates translation with a leucine, and is thought to be preferentially associated with the mitochondrial inner membrane. This longer isoform may help regulate energy metabolism in the mitochondria. A pseudogene of this gene is found on chromosome 9. Alternative splicing and the use of multiple translation start codons results in multiple transcript variants encoding different isoforms. [provided by RefSeq, Feb 2015] (NCBI Entrez Gene Database, 5728)
Set type: biological term
Association: gene-biological term associations from literature-supported statements describing functions of genes
Measurement: association by literature curation

Genes (378):
RUNX2, PTPN2, PDPN, MIR183, TFAP2A, ASAH1, MUC2, NDRG1, MIR17, GRP, ERBB4, LEPR, AR, PEA15, MIR130B, PARK7, KDM1A, NBN, IPCEF1, LGALS3, BRCA2, PIAS2, LLGL1, ICAM1, PAWR,
MIR93, HIF1A, IKBKG, CREB1, INPPL1, PIK3CA, MIR221, MIR29B1, FOXC1, PDCD1, MIR125A, RBPJ, MIR26A1, PGR, CD28, NFE2L2, MAGI2, NDRG2, ABCG2, TRPC6, SMAD1, MIR222, CDKN2A, POLR1B, MITF,
NEDD4, AKT3, MAPK3, MAGI1, MAPK1, HSP90AA1, MIR1297, ESR2, MIR10A, PCAT4, MAN2C1, SPRY2, MIR20B, TGM2, ATRX, PDPK1, ETS1, FOS, CCN2, ABCC1, EGR1, S1PR2, HSPB1, NOP53, RAC1,
HOTAIR, CHORDC1, DLC1, MIR181B1, BMPR1A, XIAP, RAD52, STAT3, FHIT, PTEN, TAF1C, EDN1, CXCL8, IRS1, CTNNB1, ETS2, MIR103B2, AGT, NF2, HDAC4, PREX2, APEX1, ERCC1, MIR200C, CDA,
IGFBP3, RAG1, KLK3, TGFA, MIR92B, TIMP3, ROCK2, FGF2, PARP1, HDAC1, CAV1, PPARD, SREBF1, TIMP1, TGFB1, TP73, PTK2, JUN, SHH, PTTG1, ARRB1, NKX3-1, CDC6, TNFSF10, USP13,
FAS, IDH1, BRAF, INPP4B, BAX, PLK1, SPP1, SOCS3, GATA6, COL1A1, ERG, NDUFB8, NRAS, TPTE2, KMT2D, TIMP2, PNKP, MIR22, TOB1, F3, NFKB1, MIR21, PTGES, MIR106B, RNH1,
ID4, EDNRB, HRAS, PPP2CA, PTPN1, ARL4A, ERBB2, NR2E1, DNMT1, MIR29A, ERBB3, ATF2, MAP2K1, DAPK1, DKK1, SALL4, ATXN3, IGF1R, CLDN2, MIR153-1, MIR17HG, PIK3CB, FRK, PTGER2, VHL,
IGFBP2, BCL2, MIR519D, MIR203A, MIR32, PIK3CG, DLG1, HTR2C, INPP5D, NFKBIA, PLK3, MDM2, SERPINB5, IGF2, PTPRJ, ID1, TBX3, CSF1, MTOR, DROSHA, SHC1, KRT10, SALL1, BPIFA1, ESRRA,
MIR103A1, TRIM27, CHGB, ESR1, MIR18A, VCAM1, EMX2, MIR216A, KRAS, MIR155, CD44, NHERF1, NOTCH1, MXD1, ABCB1, BMP4, EPHB1, TOP2A, GSK3B, MIR103A2, HNRNPC, BRCA1, CD2, BRMS1, MIR181A2,
SOD1, MIR10B, IL1RN, AKT2, ILK, MIR23B, PDGFRA, ALOX15, SMAD4, PRKDC, MIR200A, CFLAR, MIB1, MLH1, MSH2, ETV1, ADM, ODAM, ROCK1, NPM1, MIR214, TAF5L, RB1, PIK3R1, PHLPP1,
CD274, PPP1R10, MS4A1, NF1, USP7, TXN, RELA, MAPKAPK5, STK11, CFL1, SMAD3, MTM1, CXCR4, PPM1A, BCL2L1, TP53, GATA2, CHGA, MMP2, FGFR2, YY1, RRM1, BNIPL, PLXNB1, MIR185,
SLC16A1, MET, MMP1, PPP2R2B, BMP2, PAX2, CCND1, STUB1, RAN, EPAS1, CCNE2, TP63, SMAD2, BIRC5, RPTOR, MXI1, MIR181A1, CREBBP, ARRB2, RETN, NCOA3, THBS2, DIABLO, EGFR, RSL1D1,
CSNK1E, MIR205, SOD2, TNF, OLIG2, BIRC7, SKP2, CDC42, NRP2, APC, MMP9, BDP1, LEF1, PML, PAX8, MEF2A, MMP7, FBXW7, BMI1, CSNK2A1, CASP3, MYC, CD24, MAPKAP1, PIK3R2,
MADD, PRKCA, HDAC2, SNAI1, PRKN, PDCD4, MAP2K4, EZH2, MGMT, MIR148A, PTGS2, IGF2BP1, RPS6KB1, MVP, MIR301A, SULF1, KEAP1, SUMO1, KPNA2, MIR103B1, PTPRA, SP1, MMP3, MIR23A, FOXO1,
CHEK1, MT1G, CYLD, ING4, CDKN1B, VEGFA, CDKN1A, PF4, CDH1, RHOA, LEP, FABP4, PPARG, CDX2, RASA1, IGF1, RICTOR, SHARPIN, PINK1, MCM7, PKN3, SRRT, KLLN, MTAP, CPEB1,
AKT1, CCND3, MIR31
